Organism: Homo sapiens
Source: Harmonizome dataset HPO Gene-Disease Associations
Set type: phenotype
Association: gene-phenotype associations by mapping disease genes to disease phenotypes
Measurement: association by data aggregation

Genes (47):
ACTB, ACTG1, B9D1, B9D2, BCOR, BHLHA9, BMP4, CC2D2A, CEP290, CHD7, DYNC2H1, DYNC2I1, DYNC2I2, EFTUD2, FGF10, FGFR2, FGFR3, GJA1, GLI3, HOXD13, HYLS1, IFT80, KIF7, LETM1, LMBR1,
MIPOL1, MKS1, NAA10, NEK1, NELFA, NSD2, OFD1, PHF8, RPGRIP1, RPGRIP1L, SALL1, SALL4, SEMA3E, SHH, TCTN2, TCTN3, TFAP2A, TMEM216, TMEM231, TMEM67, WDPCP, WDR35

Gene list: preaxial hand polydactyly
Supernumerary digits located at the radial side of the hand. Polydactyly (supernumerary digits) involving the thumb occurs in many distinct forms of high variability and severity. Ranging from fleshy nubbins over varying degrees of partial duplication/splitting to completely duplicated or even triplicated thumbs or preaxial (on the radial side of the hand) supernumerary digits. (Human Phenotype Ontology, HP_0001177)
Link: http://compbio.charite.de/hpoweb/showterm?id=HP:0001177
